# body elongation variant

Organism: Caenorhabditis elegans
Source: WormBase phenotype annotations

Any variation in the elongation of embryonic epidermal cells compared to control. In C. elegans, this elongation occurs along an anterior-posterior axis, which is required to transform the bean-shaped embryo into the elongated shape of the worm.

Genes whose perturbation gives this phenotype (27):
- 21ur-12336 (ncRNA): (allele) WBPaper00032244
- 21ur-14503 (ncRNA): (allele) WBPaper00032244
- 21ur-2256 (ncRNA): (allele) WBPaper00032244
- 21ur-2705 (ncRNA): (allele) WBPaper00032244
- 21ur-6217 (ncRNA): (allele) WBPaper00032244
- 21ur-6759 (ncRNA): (allele) WBPaper00032244
- 21ur-7052 (ncRNA): (allele) WBPaper00032244
- 21ur-9109 (ncRNA): (allele) WBPaper00032244
- dlg-1 (Disks large homolog 1): (RNAi) WBPaper00004961; (RNAi) WBPaper00004983
- eps-8 (SAM domain-containing protein;SH3 domain-containing protein): (allele) WBPaper00032244
- F10C1.15 (ncRNA): (allele) WBPaper00035491
- F12F6.20 (ncRNA): (allele) WBPaper00031153
- ifb-1 (Intermediate filament protein ifb-1): (allele) WBPaper00035491
- let-413 (PDZ domain-containing protein;Protein Scribble homolog let-413): (RNAi) WBPaper00004214
- let-502 (Rho-associated protein kinase let-502): (allele) WBPaper00004448
- let-805 (Fibronectin type-III domain-containing protein;SHOCT domain-containing protein): (RNAi) WBPaper00003643
- neg-1 (Negative Effect on Gut development): (RNAi) WBPaper00046691
- nhr-40 (Nuclear hormone receptor family member nhr-40): (RNAi) WBPaper00028428
- nhr-60 (Nuclear hormone receptor family member nhr-60): (RNAi) WBPaper00030774
- pyr-1 (Glutamine-dependent carbamoyl-phosphate synthase): (allele) WBPaper00031153
- rib-1 (Exostosin-1 homolog): (allele) WBPaper00029050; (allele) WBPaper00031153
- rib-2 (Exostosin-like-3 homolog): (allele) WBPaper00029050
- smo-1 (Small ubiquitin-related modifier): (RNAi) WBPaper00035491
- spon-1 (Spondin-1): (allele) WBPaper00032007
- tni-1 (Troponin I 1): (RNAi) WBPaper00025009
- Y57G11C.t1 (tRNA-His): (allele) WBPaper00032244
- zoo-1 (Tight junction protein ZO-1): (RNAi) WBPaper00032115

Further genes annotated to more specific terms (29):
ceh-13, hmr-1, his-44, hum-7, mom-2, pha-4, sma-1, cdl-1, his-43, glp-1, mlc-4, his-56, pad-1, his-12, his-13, his-42, nhr-25, daf-2, his-15, his-25, his-9, his-64, his-46, evl-20, hmp-2,
his-16, linc-109, his-11, ulp-2

Identifier: WBPhenotype:0001478
Parent terms: is a embryonic development variant
Child terms with annotated genes: body elongation defective (30)
